Organism: Homo sapiens
Source: Enrichr library Virus-Host PPI P-HIPSTer 2020
Set type: human proteins that interact, or are predicted to interact, with a virus or viral protein
Resource: http://phipster.org/

Genes (49):
ANTXRL, ARHGEF4, ARRB2, B2M, BAG3, CD8A, CLEC17A, CLEC1B, CLEC4D, CLEC5A, CLEC9A, DAAM1, DIAPH1, ELAVL1, EP300, ESPN, EVL, EZR, FASLG, FMNL1, FN1, GRB2, HOXB2, HSPA5, ITGA4,
KLRG1, MEX3C, NPNT, PCLO, PFAS, PSMD1, R3HDM1, SFN, SRC, SRPK2, TP53, TRIM28, TRIM66, VARS1, VCAM1, VCAN, VCPIP1, WASF1, YWHAB, YWHAE, YWHAG, YWHAH, YWHAQ, YWHAZ

Gene set: Human alphaherpesvirus 1 membrane protein UL45 (gene: UL45)
